Organism: Caenorhabditis elegans
Source: WormBase phenotype annotations (part 7 of 7)

Genes whose perturbation gives this phenotype, continued:
- unc-32: (RNAi) WBPaper00004403; (RNAi) WBPaper00006395; (RNAi) WBPaper00025054
- B0001.2: (RNAi) WBPaper00005599
- myo-3: (RNAi) WBPaper00005654; (RNAi) WBPaper00005487
- T26E4.18: (RNAi) WBPaper00006395
- his-15: (RNAi) WBPaper00006395; (RNAi) WBPaper00025054
- pyp-1: (RNAi) WBPaper00004540; (RNAi) WBPaper00005654; (RNAi) WBPaper00006395; 2 more
- rpl-12: (RNAi) WBPaper00004540; (RNAi) WBPaper00025054
- rpn-5: (allele) WBPaper00056554; (RNAi) WBPaper00005553; (RNAi) WBPaper00024497; 2 more
- sqv-4: (RNAi) WBPaper00005654; (RNAi) WBPaper00006395; (RNAi) WBPaper00024497; 1 more
- nuo-3: (RNAi) WBPaper00004651; (RNAi) WBPaper00005654; (RNAi) WBPaper00006395
- pygl-1: (RNAi) WBPaper00005599; (RNAi) WBPaper00004769; (RNAi) WBPaper00025054
- snb-2 (V-SNARE coiled-coil homology domain-containing protein): (RNAi) WBPaper00025054
- ags-3: (RNAi) WBPaper00037682
- ZC477.2: (RNAi) WBPaper00004651
- F37C4.4: (RNAi) WBPaper00005654; (RNAi) WBPaper00006395; (RNAi) WBPaper00024497
- C55C3.3: (RNAi) WBPaper00006395
- M02B1.4: (RNAi) WBPaper00024925
- tgs-1: (RNAi) WBPaper00004402; (RNAi) WBPaper00006395; (RNAi) WBPaper00025054; 1 more
- ncx-1 (Calx-beta domain-containing protein): (RNAi) WBPaper00025054
- sas-7: (allele) WBPaper00050643
- rpl-23A.2: (RNAi) WBPaper00004402; (RNAi) WBPaper00006395; (RNAi) WBPaper00004509; 2 more
- rrp-1: (RNAi) WBPaper00024925
- F02E9.5: (RNAi) WBPaper00006395
- F32E10.5 (Tudor domain-containing protein): (RNAi) WBPaper00005599
- his-53: (RNAi) WBPaper00006395; (RNAi) WBPaper00025054
- E04F6.4: (RNAi) WBPaper00024497; (RNAi) WBPaper00029258
- F31F4.1: (RNAi) WBPaper00005654; (RNAi) WBPaper00005224; (RNAi) WBPaper00046120
- pkc-3: (RNAi) WBPaper00005654; (RNAi) WBPaper00006395; (RNAi) WBPaper00025054; 3 more
- let-99: (RNAi) WBPaper00004651; (RNAi) WBPaper00005599; (RNAi) WBPaper00005515; 4 more
- nhx-1: (RNAi) WBPaper00004651
- cic-1: (RNAi) WBPaper00042082
- dcap-1: (RNAi) WBPaper00026846
- emb-12: (allele) WBPaper00046507
- tlf-1: (RNAi) WBPaper00004402; (RNAi) WBPaper00006395; (RNAi) WBPaper00025054; 1 more
- spig-1: (RNAi) WBPaper00036429
- inx-19: (allele) WB:WBVar00250859
- snfc-5: (RNAi) WBPaper00004403; (RNAi) WBPaper00005599; (RNAi) WBPaper00005654; 3 more
- smr-1: (RNAi) WBPaper00024497; (RNAi) WBPaper00029258; (RNAi) WBPaper00036244
- acs-4: (RNAi) WBPaper00024925; (RNAi) WBPaper00028381
- mut-7: (RNAi) WBPaper00005193
- cdc-48.1: (RNAi) WBPaper00004540; (RNAi) WBPaper00006474; (RNAi) WBPaper00029405; 3 more
- ftt-2: (RNAi) WBPaper00005079
- dohh-1: (RNAi) WBPaper00004651; (RNAi) WBPaper00036429
- knl-1 (Outer kinetochore KNL1 complex subunit knl-1): (RNAi) WBPaper00004540; (RNAi) WBPaper00004403; (RNAi) WBPaper00005654; 3 more
- pole-2: (RNAi) WBPaper00005654; (RNAi) WBPaper00006395; (RNAi) WBPaper00025054; 1 more
- T19D12.1: (RNAi) WBPaper00005654
- epn-1: (RNAi) WBPaper00025054; (RNAi) WBPaper00024593
- C08F8.2 (ATP-dependent RNA helicase SUV3 homolog, mitochondrial): (RNAi) WBPaper00004651; (RNAi) WBPaper00005599; (RNAi) WBPaper00005654; 1 more
- mop-25.2: (RNAi) WBPaper00028381
- bud-31: (RNAi) WBPaper00004403; (RNAi) WBPaper00005654; (RNAi) WBPaper00006395; 6 more
- gcy-28: (RNAi) WBPaper00064339
- alg-2: (RNAi) WBPaper00024497; (RNAi) WBPaper00004772
- T09B9.4: (RNAi) WBPaper00025054
- nsun-1: (RNAi) WBPaper00005599
- gen-1: (RNAi) WBPaper00005654; (RNAi) WBPaper00029258; (RNAi) WBPaper00032287; 1 more
- ncbp-2: (RNAi) WBPaper00004402; (RNAi) WBPaper00026846; (RNAi) WBPaper00064339
- ttll-5 (Tubulin polyglutamylase ttll-5): (RNAi) WBPaper00004651
- zyg-11: (RNAi) WBPaper00004651; (RNAi) WBPaper00005599; (RNAi) WBPaper00005654; 2 more
- uba-2: (RNAi) WBPaper00006395; (RNAi) WBPaper00024497; (RNAi) WBPaper00025054; 4 more
- his-74: (RNAi) WBPaper00025054; (RNAi) WBPaper00024925
- his-46: (RNAi) WBPaper00006395; (RNAi) WBPaper00024497; (RNAi) WBPaper00025054
- F54C9.12: (RNAi) WBPaper00025054
- tomm-22: (RNAi) WBPaper00005654; (RNAi) WBPaper00006395; (RNAi) WBPaper00024497; 1 more
- H04D03.5: (RNAi) WBPaper00024497
- ZK792.5: (RNAi) WBPaper00024925
- pfn-1: (RNAi) WBPaper00004402; (RNAi) WBPaper00006395; (RNAi) WBPaper00024497; 3 more
- ubc-14: (RNAi) WBPaper00005337
- R151.12: (RNAi) WBPaper00004403; (RNAi) WBPaper00006395; (RNAi) WBPaper00025054
- rps-6: (RNAi) WBPaper00064339
- F17C11.15: (RNAi) WBPaper00005654; (RNAi) WBPaper00024497
- ostd-1: (RNAi) WBPaper00004402; (RNAi) WBPaper00006395; (RNAi) WBPaper00025054; 1 more
- gtf-2E1: (RNAi) WBPaper00024925; (RNAi) WBPaper00062203
- gcy-37: (RNAi) WBPaper00025054
- E01A2.9: (RNAi) WBPaper00004651
- pole-3: (RNAi) WBPaper00025054; (RNAi) WBPaper00027756
- aptf-3: (RNAi) WBPaper00005599; (RNAi) WBPaper00005486
- aps-3: (RNAi) WBPaper00026639
- Y17G7B.18: (RNAi) WBPaper00004651; (RNAi) WBPaper00025054
- lsm-6: (allele) WB:WBVar02141186; (RNAi) WBPaper00004651; (RNAi) WBPaper00005654; 3 more
- ppfr-1: (allele) WBPaper00032438
- acs-3: (RNAi) WBPaper00025054
- cdk-4: (RNAi) WBPaper00037682
- T23B12.6: (RNAi) WBPaper00005599
- T19H12.2: (RNAi) WBPaper00024497
- cgh-1: (RNAi) WBPaper00004651; (RNAi) WBPaper00004403; (RNAi) WBPaper00005599; 3 more
- pitr-1: (RNAi) WBPaper00004651
- C18E3.3: (RNAi) WBPaper00004651
- cdk-9: (RNAi) WBPaper00005654; (RNAi) WBPaper00006395; (RNAi) WBPaper00024497; 3 more
- eat-2: (RNAi) WBPaper00006395
- let-251: (allele) WB:WBVar00089021
- C15F1.8: (RNAi) WBPaper00004651
- par-3: (allele) WBPaper00052939; (RNAi) WBPaper00004403; (RNAi) WBPaper00005654; 3 more
- chc-1: (allele) WB:WBVar00251687; (RNAi) WBPaper00004403; (RNAi) WBPaper00005654; 7 more
- C33D9.6: (RNAi) WBPaper00037682
- C48B6.2: (RNAi) WBPaper00024925; (RNAi) WBPaper00064339
- ZC196.8: (RNAi) WBPaper00006395
- adsl-1: (RNAi) WBPaper00004402; (RNAi) WBPaper00025054; (RNAi) WBPaper00064339
- ZK1098.9: (RNAi) WBPaper00004403; (RNAi) WBPaper00025054
- ekl-4: (RNAi) WBPaper00004402; (RNAi) WBPaper00004651; (RNAi) WBPaper00006395; 1 more
- ncbp-1: (RNAi) WBPaper00004402; (RNAi) WBPaper00004540; (RNAi) WBPaper00026846; 1 more
- pqn-29: (RNAi) WBPaper00040923
- T04G9.4: (RNAi) WBPaper00005654; (RNAi) WBPaper00024497
- sep-1: (allele) WBPaper00040142; (RNAi) WBPaper00005654; (RNAi) WBPaper00004997; 2 more
- K03H1.11: (RNAi) WBPaper00004403; (RNAi) WBPaper00025054
- cts-1 (putative citrate synthase, mitochondrial): (RNAi) WBPaper00004403; (RNAi) WBPaper00005654; (RNAi) WBPaper00006395; 3 more
- B0205.9: (RNAi) WBPaper00024925
- gsr-1: (allele) WBPaper00049591
- F53G12.12: (RNAi) WBPaper00004402; (RNAi) WBPaper00006395
- dli-1 (Dynein light intermediate chain): (RNAi) WBPaper00005599; (RNAi) WBPaper00005654; (RNAi) WBPaper00006395; 1 more
- T01H3.2 (Peroxin/Ferlin domain-containing protein): (RNAi) WBPaper00024925; (RNAi) WBPaper00029258
- pst-1: (allele) WBPaper00035477; (allele) WBPaper00036358
- emb-30 (Abnormal embryogenesis protein 30): (RNAi) WBPaper00004651; (RNAi) WBPaper00004403; (RNAi) WBPaper00005654; 4 more
- Y111B2A.12: (RNAi) WBPaper00004651
- ctf-4: (RNAi) WBPaper00005599
- mig-39: (RNAi) WBPaper00006395
- mdt-10: (RNAi) WBPaper00005654; (RNAi) WBPaper00006395; (RNAi) WBPaper00025054; 3 more
- efr-3: (RNAi) WBPaper00005599
- emr-1: (RNAi) WBPaper00005828
- arf-6: (RNAi) WBPaper00024631
- pat-4: (RNAi) WBPaper00004403; (RNAi) WBPaper00005654; (RNAi) WBPaper00006395; 3 more
- bop-1: (RNAi) WBPaper00024925
- msp-33: (RNAi) WBPaper00006395
- dsb-3 (Double-Strand Break factor): (RNAi) WBPaper00024925
- tofu-6: (allele) WB:WBVar00088001; (RNAi) WBPaper00005654; (RNAi) WBPaper00024497; 1 more
- phb-1: (RNAi) WBPaper00004540; (RNAi) WBPaper00025054
- K12H4.3: (RNAi) WBPaper00005599; (RNAi) WBPaper00005654; (RNAi) WBPaper00036429
- his-58 (putative histone H2B 4): (RNAi) WBPaper00025054
- pad-2: (RNAi) WBPaper00024260; (RNAi) WBPaper00045573
- his-51: (RNAi) WBPaper00006395; (RNAi) WBPaper00025054
- let-805: (RNAi) WBPaper00006395; (RNAi) WBPaper00025054
- rpl-37.2: (RNAi) WBPaper00004403; (RNAi) WBPaper00025054
- M57.2: (RNAi) WBPaper00004651; (RNAi) WBPaper00030935
- ddb-1: (RNAi) WBPaper00025054
- gtf-2H4: (RNAi) WBPaper00025054
- zoo-1: (RNAi) WBPaper00032115
- eef-1G: (RNAi) WBPaper00004540; (RNAi) WBPaper00005654; (RNAi) WBPaper00024497; 1 more
- T24E12.6: (RNAi) WBPaper00006395
- ife-4: (RNAi) WBPaper00026846
- rev-1: (RNAi) WBPaper00005654; (RNAi) WBPaper00006395
- arp-11: (RNAi) WBPaper00005654; (RNAi) WBPaper00006395; (RNAi) WBPaper00024497; 2 more
- lsy-2: (RNAi) WBPaper00029258
- rpb-3: (RNAi) WBPaper00004402; (RNAi) WBPaper00005599; (RNAi) WBPaper00006395; 1 more
- C50F2.2: (RNAi) WBPaper00005599
- prp-9 (Matrin-type domain-containing protein): (RNAi) WBPaper00005599; (RNAi) WBPaper00005654; (RNAi) WBPaper00006395; 4 more
- copb-2: (RNAi) WBPaper00044312
- tct-1: (RNAi) WBPaper00024497; (RNAi) WBPaper00029258; (RNAi) WBPaper00064339
- Y53G8AM.8: (RNAi) WBPaper00025054
- ubc-3: (allele) WB:WBVar02141186
- msh-5: (RNAi) WBPaper00004651
- gln-6: (RNAi) WBPaper00005599
- sup-39: (allele) WB:WBVar00088065
- his-57: (RNAi) WBPaper00006395; (RNAi) WBPaper00025054
- dld-1: (RNAi) WBPaper00004651; (RNAi) WBPaper00006395; (RNAi) WBPaper00025054
- scrt-1: (RNAi) WBPaper00025190
- sdha-1: (RNAi) WBPaper00025054
- mrpl-16: (RNAi) WBPaper00005654; (RNAi) WBPaper00006395; (RNAi) WBPaper00024497
- vha-15: (RNAi) WBPaper00004651; (RNAi) WBPaper00005654; (RNAi) WBPaper00006395; 1 more
- set-4: (RNAi) WBPaper00005599
- taf-10: (RNAi) WBPaper00005654; (RNAi) WBPaper00006395
- rtfo-1: (RNAi) WBPaper00004651; (RNAi) WBPaper00005654; (RNAi) WBPaper00006395; 4 more
- Y71F9AL.7: (RNAi) WBPaper00005603
- dct-11: (RNAi) WBPaper00005654; (RNAi) WBPaper00025054
- ddx-46: (RNAi) WBPaper00025054; (RNAi) WBPaper00029258; (RNAi) WBPaper00036244
- prp-38: (RNAi) WBPaper00005599; (RNAi) WBPaper00005654; (RNAi) WBPaper00006395; 4 more
- zhp-4: (RNAi) WBPaper00024925
- Y62F5A.12: (RNAi) WBPaper00025054; (RNAi) WBPaper00042082
- cnx-1: (RNAi) WBPaper00024200; (RNAi) WBPaper00032409
- vha-5: (RNAi) WBPaper00005654
- D2005.3: (RNAi) WBPaper00064339
- evl-20: (RNAi) WBPaper00005654; (RNAi) WBPaper00006395; (RNAi) WBPaper00024497; 1 more
- skr-7: (RNAi) WBPaper00006395; (RNAi) WBPaper00024497; (RNAi) WBPaper00029258
- cbd-1: (RNAi) WBPaper00005599; (RNAi) WBPaper00005654
- Y110A7A.24: (RNAi) WBPaper00025054; (RNAi) WBPaper00064339; (RNAi) WBPaper00046507
- tbg-1: (RNAi) WBPaper00004403; (RNAi) WBPaper00005599; (RNAi) WBPaper00005654; 6 more
- ife-2: (RNAi) WBPaper00036364; (RNAi) WBPaper00003987
- R09F10.8: (RNAi) WBPaper00005599
- pho-1 (Intestinal acid phosphatase): (RNAi) WBPaper00024497; (RNAi) WBPaper00029258
- rha-2 (Putative ATP-dependent RNA helicase rha-2): (RNAi) WBPaper00005654
- vps-4: (RNAi) WBPaper00004402; (RNAi) WBPaper00006395; (RNAi) WBPaper00025054; 1 more
- K04G7.1: (RNAi) WBPaper00005599; (RNAi) WBPaper00005654
- W05F2.6: (RNAi) WBPaper00024497
- mrpl-54: (RNAi) WBPaper00029258
- eif-3.D: (RNAi) WBPaper00004403; (RNAi) WBPaper00005654; (RNAi) WBPaper00006395; 1 more
- F40F8.1: (RNAi) WBPaper00024925
- arx-7: (RNAi) WBPaper00004651; (RNAi) WBPaper00005603; (RNAi) WBPaper00006395; 2 more
- C06A1.9: (RNAi) WBPaper00006474; (RNAi) WBPaper00032264; (RNAi) WBPaper00025163; 1 more
- swsn-9: (RNAi) WBPaper00027756
- let-502: (RNAi) WBPaper00004402; (RNAi) WBPaper00005318; (RNAi) WBPaper00006395; 4 more
- ran-5: (RNAi) WBPaper00006395; (RNAi) WBPaper00024925; (RNAi) WBPaper00029258
- dro-1: (RNAi) WBPaper00003987
- nex-2: (allele) WBPaper00050643; (RNAi) WBPaper00024200; (RNAi) WBPaper00044312
- mig-14: (allele) WBPaper00004408
- prp-21: (RNAi) WBPaper00004540; (RNAi) WBPaper00005654; (RNAi) WBPaper00006395; 3 more
- stu-13: (allele) WBPaper00003120
- F49E11.7: (RNAi) WBPaper00024497
- algn-8: (allele) WB:WBVar02125173; (RNAi) WBPaper00024497
- mev-1: (RNAi) WBPaper00004403; (RNAi) WBPaper00005654; (RNAi) WBPaper00005674; 2 more
- npax-4: (RNAi) WBPaper00025054
- C34C12.8: (RNAi) WBPaper00005654
- K04G2.4: (RNAi) WBPaper00024497
- T02H6.11: (RNAi) WBPaper00005654; (RNAi) WBPaper00006395; (RNAi) WBPaper00025054
- lin-37: (RNAi) WBPaper00027756
- metl-1: (RNAi) WBPaper00024925
- his-42: (RNAi) WBPaper00006395; (RNAi) WBPaper00025054
- psf-2 (putative DNA replication complex GINS protein PSF2): (RNAi) WBPaper00004402; (RNAi) WBPaper00006395; (RNAi) WBPaper00024497; 2 more
- mrps-2: (RNAi) WBPaper00025054; (RNAi) WBPaper00024925
- taf-12: (RNAi) WBPaper00004403; (RNAi) WBPaper00024497; (RNAi) WBPaper00025054; 1 more
- ptpn-22: (RNAi) WBPaper00005603; (RNAi) WBPaper00006395
- lig-1: (RNAi) WBPaper00005599; (RNAi) WBPaper00005654; (RNAi) WBPaper00006395; 3 more
- rps-23: (RNAi) WBPaper00004540
- ufd-3: (RNAi) WBPaper00024925
- chs-1: (RNAi) WBPaper00004540; (RNAi) WBPaper00004402; (RNAi) WBPaper00005599; 3 more
- his-54: (RNAi) WBPaper00006395; (RNAi) WBPaper00025054
- cct-6: (RNAi) WBPaper00004403; (RNAi) WBPaper00005654; (RNAi) WBPaper00006395; 1 more
- mvk-1: (RNAi) WBPaper00005654
- deg-1: (allele) WB:WBVar00266691
- ulp-2: (RNAi) WBPaper00005654; (RNAi) WBPaper00006395; (RNAi) WBPaper00025054; 1 more
- par-1: (allele) WBPaper00032251; (RNAi) WBPaper00004651; (RNAi) WBPaper00002189; 6 more
- rab-11.1: (allele) WB:WBVar00251008; (RNAi) WBPaper00004697; (RNAi) WBPaper00025054; 2 more
- mdt-17: (RNAi) WBPaper00004651; (RNAi) WBPaper00005654; (RNAi) WBPaper00006395; 2 more
- allo-1: (RNAi) WBPaper00024925
- F11G11.13: (RNAi) WBPaper00025054
- lnkn-1: (RNAi) WBPaper00024497; (RNAi) WBPaper00025054; (RNAi) WBPaper00029258
- D1054.3: (RNAi) WBPaper00004651
- larp-1: (RNAi) WBPaper00004403; (RNAi) WBPaper00005654; (RNAi) WBPaper00025054; 2 more
- etfa-1: (RNAi) WBPaper00004651; (RNAi) WBPaper00006395; (RNAi) WBPaper00025054
- dhs-4: (RNAi) WBPaper00064339
- snu-66: (RNAi) WBPaper00004651; (RNAi) WBPaper00005599; (RNAi) WBPaper00005654; 5 more
- grl-25: (RNAi) WBPaper00004403; (RNAi) WBPaper00025054; (RNAi) WBPaper00036429
- T28D6.6: (RNAi) WBPaper00024497; (RNAi) WBPaper00029258
- 21ur-7052: (allele) WBPaper00032244
- C25D7.16: (RNAi) WBPaper00031057
- C50F4.4: (RNAi) WBPaper00006395
- dlc-1: (allele) WB:WBVar00251926; (RNAi) WBPaper00004403; (RNAi) WBPaper00005654; 5 more
- anr-45: (RNAi) WBPaper00003554
- cpz-1: (RNAi) WBPaper00004402; (RNAi) WBPaper00006379
- his-62: (RNAi) WBPaper00006395; (RNAi) WBPaper00024497; (RNAi) WBPaper00025054; 1 more
- daf-15: (RNAi) WBPaper00064064
- Y49A3A.6: (RNAi) WBPaper00005654; (RNAi) WBPaper00006395
- daf-41: (RNAi) WBPaper00024497
- ints-9: (RNAi) WBPaper00025054
- D1054.17: (RNAi) WBPaper00004651
- syp-6: (RNAi) WBPaper00036429
- srz-23: (RNAi) WBPaper00005654; (RNAi) WBPaper00006395
- M106.6: (RNAi) WBPaper00005264
- lin-56: (RNAi) WBPaper00024925
- pnk-1: (RNAi) WBPaper00004402; (RNAi) WBPaper00024497; (RNAi) WBPaper00064339
- F18A1.7: (RNAi) WBPaper00005599
- B0285.t1: (RNAi) WBPaper00029258
- pmlr-1: (RNAi) WBPaper00004402; (RNAi) WBPaper00006395; (RNAi) WBPaper00025054
- pptr-2: (RNAi) WBPaper00027756; (RNAi) WBPaper00006232; (RNAi) WBPaper00028381
- nasp-2: (RNAi) WBPaper00005599
- pbs-6: (RNAi) WBPaper00004403; (RNAi) WBPaper00005654; (RNAi) WBPaper00006395; 1 more
- Y65B4A.8: (RNAi) WBPaper00036244
- klc-2: (RNAi) WBPaper00024497; (RNAi) WBPaper00025176; (RNAi) WBPaper00024200
- ints-4: (RNAi) WBPaper00004402; (RNAi) WBPaper00004651; (RNAi) WBPaper00006395; 2 more
- erfa-3: (RNAi) WBPaper00005654; (RNAi) WBPaper00006395; (RNAi) WBPaper00025054
- tba-2: (RNAi) WBPaper00004402; (RNAi) WBPaper00006395; (RNAi) WBPaper00025054; 2 more
- ZK1127.4 (Protein BCCIP homolog): (RNAi) WBPaper00005599; (RNAi) WBPaper00005654; (RNAi) WBPaper00006395
- ref-1: (RNAi) WBPaper00027756
- Y19D2B.1: (RNAi) WBPaper00006395; (RNAi) WBPaper00025054; (RNAi) WBPaper00046120
- vps-16: (RNAi) WBPaper00005654; (RNAi) WBPaper00025054; (RNAi) WBPaper00029258; 2 more
- C14B9.10: (RNAi) WBPaper00025054
- hars-1: (RNAi) WBPaper00005654; (RNAi) WBPaper00006395; (RNAi) WBPaper00025054
- slc-25A51: (RNAi) WBPaper00004651
- T05G5.17: (RNAi) WBPaper00004403; (RNAi) WBPaper00005599; (RNAi) WBPaper00005654; 1 more
- mag-1: (RNAi) WBPaper00004402; (RNAi) WBPaper00006395; (RNAi) WBPaper00024497; 6 more
- natc-1: (RNAi) WBPaper00005599
- F53G2.12: (RNAi) WBPaper00004651; (RNAi) WBPaper00025054
- lrr-1: (RNAi) WBPaper00005599; (RNAi) WBPaper00005654; (RNAi) WBPaper00006395; 2 more
- erh-2: (RNAi) WBPaper00004403; (RNAi) WBPaper00024497; (RNAi) WBPaper00025054
- mog-7: (RNAi) WBPaper00005654; (RNAi) WBPaper00006395; (RNAi) WBPaper00025054; 3 more
- C47E8.4: (RNAi) WBPaper00005599
- sop-3 (Mediator complex subunit 1;Mediator of RNA polymerase II transcription subunit 1.1): (RNAi) WBPaper00028381
- K07F5.14: (RNAi) WBPaper00005599
- rfp-1: (RNAi) WBPaper00029258
- smc-6: (RNAi) WBPaper00005599; (RNAi) WBPaper00005486
- spd-5: (allele) WBPaper00033469; (RNAi) WBPaper00004402; (RNAi) WBPaper00005599; 4 more
- Y57A10A.5: (RNAi) WBPaper00024200
- rrf-3: (allele) WBPaper00032115
- ego-2: (RNAi) WBPaper00025054
- rpa-2: (RNAi) WBPaper00005599; (RNAi) WBPaper00005736; (RNAi) WBPaper00028381
- rpl-30: (RNAi) WBPaper00006395; (RNAi) WBPaper00025054; (RNAi) WBPaper00064339
- exc-6: (RNAi) WBPaper00044312
- nduc-2: (RNAi) WBPaper00005654; (RNAi) WBPaper00025054
- cyb-2.1: (RNAi) WBPaper00004540; (RNAi) WBPaper00004651; (RNAi) WBPaper00005599; 3 more
- Y39E4B.10: (RNAi) WBPaper00006395; (RNAi) WBPaper00024497
- tat-5: (RNAi) WBPaper00004402; (RNAi) WBPaper00006395; (RNAi) WBPaper00025054; 2 more
- rhr-1: (RNAi) WBPaper00004651; (RNAi) WBPaper00027209
- rpb-6: (RNAi) WBPaper00004651; (RNAi) WBPaper00024497; (RNAi) WBPaper00025054
- C16A3.11 (ncRNA): (RNAi) WBPaper00004403; (RNAi) WBPaper00024497; (RNAi) WBPaper00025054
- npp-21: (RNAi) WBPaper00004540; (RNAi) WBPaper00006395; (RNAi) WBPaper00025054; 1 more
- pxl-1: (RNAi) WBPaper00005654
- rad-8: (allele) WBPaper00000565
- apb-3: (RNAi) WBPaper00026639
- anr-1: (RNAi) WBPaper00005599
- aco-2: (RNAi) WBPaper00005654; (RNAi) WBPaper00006395; (RNAi) WBPaper00025054; 1 more
- him-17: (RNAi) WBPaper00005599
- lem-3: (allele) WBPaper00000565
- rege-1: (RNAi) WBPaper00004651
- sma-4: (allele) WBPaper00055618
- zwl-1: (RNAi) WBPaper00025054; (RNAi) WBPaper00032463
- F35G12.12: (RNAi) WBPaper00005599
- Y49E10.21: (RNAi) WBPaper00004403; (RNAi) WBPaper00005654; (RNAi) WBPaper00025054
- toca-1: (RNAi) WBPaper00044312
- ttn-1: (RNAi) WBPaper00024200
- rgs-10 (Regulator of G-protein signaling rgs-10): (RNAi) WBPaper00024925
- gtnt-39: (RNAi) WBPaper00029258
- glit-1: (RNAi) WBPaper00028381
- rga-4: (RNAi) WBPaper00004651; (RNAi) WBPaper00025054
- rpl-19: (RNAi) WBPaper00004402; (RNAi) WBPaper00006395; (RNAi) WBPaper00025054
- fshr-1: (RNAi) WBPaper00006395
- mrpl-47: (RNAi) WBPaper00004402; (RNAi) WBPaper00025054
- air-2: (allele) WBPaper00032264; (RNAi) WBPaper00004544; (RNAi) WBPaper00005264; 7 more
- Y49E10.36 (ncRNA): (RNAi) WBPaper00004403; (RNAi) WBPaper00025054
- F37C12.14 (Ovule protein): (RNAi) WBPaper00004651; (RNAi) WBPaper00004403; (RNAi) WBPaper00024497; 3 more
- plk-1: (allele) WBPaper00040126; (RNAi) WBPaper00004403; (RNAi) WBPaper00005599; 6 more
- F09C6.10: (RNAi) WBPaper00024497
- sel-8: (RNAi) WBPaper00004403; (RNAi) WBPaper00005654; (RNAi) WBPaper00004120; 3 more
- T14B4.1: (RNAi) WBPaper00004651
- tbx-31: (allele) WB:WBVar00249364
- leo-1: (allele) WBPaper00045133; (RNAi) WBPaper00004651; (RNAi) WBPaper00005599; 4 more
- nhr-58: (RNAi) WBPaper00004651
- stt-3: (RNAi) WBPaper00004403; (RNAi) WBPaper00005654; (RNAi) WBPaper00006395; 2 more
- btb-7: (RNAi) WBPaper00024925
- ZK899.2: (RNAi) WBPaper00006395
- mab-20: (allele) WBPaper00040551
- let-70: (RNAi) WBPaper00005654; (RNAi) WBPaper00006395; (RNAi) WBPaper00024497; 4 more
- mrpl-4: (RNAi) WBPaper00006395; (RNAi) WBPaper00025054; (RNAi) WBPaper00024925
- K09F6.15: (RNAi) WBPaper00004651
- hlh-28: (RNAi) WBPaper00029063
- F52C6.3 (Ubiquitin-like domain-containing protein): (RNAi) WBPaper00005599
- F58F12.1: (RNAi) WBPaper00006395; (RNAi) WBPaper00025054
- slx-1: (RNAi) WBPaper00004402
- srdf-2.1: (RNAi) WBPaper00024497
- gut-2 (U6 snRNA-associated Sm-like protein LSm2): (RNAi) WBPaper00025054; (RNAi) WBPaper00029258; (RNAi) WBPaper00036244; 1 more
- ptr-6: (RNAi) WBPaper00006395
- swsn-6: (RNAi) WBPaper00025054
- rps-13: (RNAi) WBPaper00004403; (RNAi) WBPaper00024497; (RNAi) WBPaper00025054
- B0464.9: (RNAi) WBPaper00005654; (RNAi) WBPaper00006395
- gpi-1: (RNAi) WBPaper00025054; (RNAi) WBPaper00064339
- K10D2.5: (RNAi) WBPaper00005654; (RNAi) WBPaper00025054
- exos-9: (RNAi) WBPaper00004403; (RNAi) WBPaper00005654
- tass-1: (RNAi) WBPaper00013420
- vab-1: (allele) WBPaper00031951; (allele) WBPaper00040551; (RNAi) WBPaper00005599; 2 more
- sft-4: (RNAi) WBPaper00025054
- F25H2.12: (RNAi) WBPaper00024497; (RNAi) WBPaper00024925; (RNAi) WBPaper00029258; 1 more
- his-4: (RNAi) WBPaper00006395; (RNAi) WBPaper00024497; (RNAi) WBPaper00025054; 1 more
- plp-1: (RNAi) WBPaper00032400
- apb-1 (AP complex subunit beta): (RNAi) WBPaper00004540; (RNAi) WBPaper00004403; (RNAi) WBPaper00006395; 2 more
- C16C8.14: (RNAi) WBPaper00005599; (RNAi) WBPaper00036429
- npp-5 (Nuclear pore complex protein 5): (RNAi) WBPaper00006202
- thum-3: (RNAi) WBPaper00004651
- K11D9.5: (RNAi) WBPaper00006395
- him-14: (allele) WBPaper00003779; (RNAi) WBPaper00005654; (RNAi) WBPaper00027724
- teg-4: (RNAi) WBPaper00004402; (RNAi) WBPaper00004651; (RNAi) WBPaper00006395; 6 more
- xpa-1: (allele) WBPaper00000565; (RNAi) WBPaper00005436
- hmg-1.2: (RNAi) WBPaper00006395; (RNAi) WBPaper00024497; (RNAi) WBPaper00027756; 3 more
- gpr-1: (RNAi) WBPaper00004403; (RNAi) WBPaper00005599; (RNAi) WBPaper00006395; 5 more
- F55B11.2: (RNAi) WBPaper00004651
- glo-4: (allele) WBPaper00025094
- sls-2.18: (RNAi) WBPaper00004651
- clec-171 (PAN-3 domain-containing protein): (RNAi) WBPaper00029258
- hpo-29: (RNAi) WBPaper00025054
- 21ur-9109: (allele) WBPaper00032244
- let-413: (allele) WBPaper00001474; (RNAi) WBPaper00005654; (RNAi) WBPaper00006395; 4 more
- tbc-1: (RNAi) WBPaper00024925
- mrps-26: (RNAi) WBPaper00025054
- his-28: (RNAi) WBPaper00006395; (RNAi) WBPaper00025054
- mir-4916: (RNAi) WBPaper00005599
- E02H1.1: (RNAi) WBPaper00005654; (RNAi) WBPaper00036429
- F54E7.10: (RNAi) WBPaper00044312
- lit-1 (Serine/threonine kinase NLK): (allele) WBPaper00026736; (allele) WBPaper00032264; (allele) WBPaper00037107; 7 more
- F48E3.2: (RNAi) WBPaper00004651
- 21ur-6217: (allele) WBPaper00032244
- eif-2alpha: (RNAi) WBPaper00025054
- npp-14: (RNAi) WBPaper00006202
- par-4: (allele) WBPaper00032251; (allele) WBPaper00038098
- cyn-4: (RNAi) WBPaper00036244
- nas-9: (RNAi) WBPaper00004651
- tbb-1: (RNAi) WBPaper00004403; (RNAi) WBPaper00006395; (RNAi) WBPaper00024497; 4 more
- mrps-18A: (RNAi) WBPaper00025054
- dss-1: (RNAi) WBPaper00031869
- ints-2: (RNAi) WBPaper00004651
- melo-3: (RNAi) WBPaper00004651
- vps-37: (RNAi) WBPaper00006395; (RNAi) WBPaper00025054; (RNAi) WBPaper00029258; 1 more
- F54E12.2: (RNAi) WBPaper00005599
- prx-19: (RNAi) WBPaper00024925
- rpr-1: (RNAi) WBPaper00004651
- W03A5.1: (RNAi) WBPaper00004651
- drsh-1: (RNAi) WBPaper00024925
- wdr-46: (RNAi) WBPaper00005599
- mrps-30: (RNAi) WBPaper00004651; (RNAi) WBPaper00004402; (RNAi) WBPaper00006395; 2 more
- puf-3: (RNAi) WBPaper00005599; (RNAi) WBPaper00024497; (RNAi) WBPaper00025054; 1 more
- gldi-5: (RNAi) WBPaper00005599
- dpl-1: (RNAi) WBPaper00005599
- xnd-1: (allele) WBPaper00048566
- ceh-43: (RNAi) WBPaper00006395; (RNAi) WBPaper00004947; (RNAi) WBPaper00027135; 1 more
- mdt-1.2: (RNAi) WBPaper00042082
- rnr-2: (RNAi) WBPaper00004403; (RNAi) WBPaper00005599; (RNAi) WBPaper00005654; 3 more
- rft-1: (RNAi) WBPaper00005654
- R04F11.2 (ATP synthase F(0) complex subunit e, mitochondrial): (allele) WB:WBVar00252027; (RNAi) WBPaper00005654; (RNAi) WBPaper00006395; 2 more
- C08F8.10: (allele) WBPaper00035106
- C06E7.4: (RNAi) WBPaper00024244; (RNAi) WBPaper00037682
- his-52: (RNAi) WBPaper00006395; (RNAi) WBPaper00025054
- rpn-7: (RNAi) WBPaper00004540; (RNAi) WBPaper00005599; (RNAi) WBPaper00005553; 3 more
- cogc-2: (RNAi) WBPaper00004651; (RNAi) WBPaper00005654; (RNAi) WBPaper00025054
- rml-1: (RNAi) WBPaper00004540; (RNAi) WBPaper00004403; (RNAi) WBPaper00005654; 3 more
- sys-1: (allele) WBPaper00026603; (RNAi) WBPaper00004402; (RNAi) WBPaper00006395; 1 more
- hrpu-1 (B30.2/SPRY domain-containing protein): (RNAi) WBPaper00006395; (RNAi) WBPaper00036244
- cwc-15: (RNAi) WBPaper00005654; (RNAi) WBPaper00006395; (RNAi) WBPaper00025054
- C47E8.t1: (RNAi) WBPaper00036429
- cdc-14: (RNAi) WBPaper00005453
- sri-17: (RNAi) WBPaper00025054
- rps-15A: (RNAi) WBPaper00004403; (RNAi) WBPaper00005654; (RNAi) WBPaper00025054
- rib-2: (allele) WBPaper00029050
- mec-7: (RNAi) WBPaper00029258
- haf-4: (RNAi) WBPaper00004402
- gld-4: (RNAi) WBPaper00006395; (RNAi) WBPaper00033153
- mrpl-17: (RNAi) WBPaper00006395; (RNAi) WBPaper00025054
- lgg-1: (RNAi) WBPaper00025054
- rfl-1: (allele) WBPaper00033469; (RNAi) WBPaper00006395; (RNAi) WBPaper00024497; 1 more
- let-615: (allele) WBPaper00003985
- ahcy-1: (RNAi) WBPaper00004402; (RNAi) WBPaper00064339
- trpp-8: (RNAi) WBPaper00004651
- F44A2.3: (RNAi) WBPaper00025054
- F56A8.3: (RNAi) WBPaper00004403
- ddx-27: (allele) WBPaper00003985
- let-343: (allele) WBPaper00001474

Further genes annotated to more specific terms (287):
unc-44, npp-22, mel-18, amo-7, cta-1, T07G12.21, amo-5, cTel54X.2, aatf-1, mel-10, guk-1, otub-2, ced-10, dlgr-1, let-444, faf-1, emb-28, B0261.6, emb-61, mel-46, F13H6.13, thoc-3, zig-11, mel-25, let-515,
mel-24, R06C1.15, pph-6, cta-4, exos-3, mel-3, atln-1, elpc-1, mppa-1, Y48G8AL.13, erp-44.3, nup-2, dmo-2, F13H6.16, dmo-1, msh-6, suco-1, emb-48, gst-43, catp-8, jac-1, zhp-1, tim-1, csg-8, let-118,
chd-7, vha-19, mel-17, mel-31, csg-3, hgo-1, let-459, mel-22, let-33, csg-6, K10C3.4, M03D4.4, emb-20, H20J04.6, K08E3.13, cta-5, gut-4, let-348, cyk-7, zyg-13, W10C6.3, mar-1, ccpp-1, pen-2, daam-1,
emb-50, cup-5, epg-8, ZK177.14, AH10.10, ucr-2.2, sqv-1, M04F3.4, fubl-4, aho-3, pnm-6, puf-6, dmo-6, emb-52, smg-1, ppfr-2, gpap-1, tmed-3, inx-1, mel-4, Y57A10A.24, pph-4.2, mel-7, let-445, pat-11,
let-466, wrn-1, csg-4, ego-4, R10E11.13, pnm-3, stn-1, iars-2, cid-1, maco-1, ooc-2, let-337, acox-1.2, emb-47, amo-6, lin-9, C37A5.11, mlst-8, mel-8, F54E7.9, pnm-4, csg-1, amo-1, usp-50, com-1,
bub-3, mett-10, emb-40, afd-1, ubc-25, mel-23, bcl-11, bmk-1, gna-1, dhc-3, mel-1, amo-8, usp-5, dmo-8, zhp-2, hpo-11, F30A10.9, mel-20, rpl-11.2, sup-17, mel-12, let-748, snf-1, unc-80, let-5,
calu-1, ipla-1, linc-135, ttr-6, cdc-7, zim-1, let-133, emb-85, lbp-6, spe-9, pif-1, coq-1, amo-4, F26H9.5, F13H6.10, amo-9, csn-3, emb-60, ZK1248.5, nca-2, spd-3, ced-4, emb-19, unc-83, pll-1,
unc-51, F13H6.24, mrpl-35, ooc-1, D2030.2, Y6B3B.9, rbg-2, dmo-5, csg-7, bed-3, mel-14, F26E4.2, R09B5.11, B0261.5, K04F10.8, Y95B8A.21, emb-34, dmo-3, daf-25, let-355, emb-57, cta-3, gck-1, emb-67, F28C6.5,
emb-62, klp-17, lat-1, T22C1.1, ego-5, pnm-5, Y47D9A.1, phac-1, C30F12.2, fbxa-59, dif-2, ucr-2.1, hsf-1, spe-42, Y71F9B.2, vha-16, rot-1, vps-20, F28D9.4, F58B6.11, nhr-31, ZK688.9, scyl-1, csg-2, ecps-1,
pck-2, mel-5, nobh-1, mel-9, nup-1, sup-42, let-324, dmo-7, vrp-1, samp-1, pry-1, spe-3, mans-1, ept-1, txl-1, let-38, lpd-3, sut-6, skn-4, F25B3.5, cey-3, kel-8, mig-2, emc-2, snx-3,
fbxa-6, let-471, linc-154, mel-13, serr-1, mel-16, emb-23, pnm-2, let-523, cpna-1, Y105E8A.14, sas-2, zyg-10, amo-2, fau-1, cta-2, Y34D9A.7, hmbx-1, phm-2, emb-49, mig-13, Y92H12A.8, cpn-1, F28D1.13, Y23H5B.5,
rps-28, let-725, emb-46, lin-30, sud-1, puf-7, puf-5, lsy-25, ndx-7, F17C8.6, T23G11.4, emb-53

Phenotype: embryonic lethal
Animals die during embryonic development. In C. elegans, often assayed as refractile eggs that fail to hatch; when applied to large-scale RNAi screens in C. elegans, more than 10% of embryos die.
Identifier: WBPhenotype:0000050
Parent terms: is a lethal; is a embryonic development variant
Child terms with annotated genes: maternal effect lethal emb (193); paralyzed arrested elongation two fold (27); failure to hatch (61); cytokinesis variant emb (286); embryonic lethal late emb (75); early embryonic lethal (1135); embryonic cell patterning variant (4)
